Set: PMC8346236-NIHMS1724355-supplement-6.xlsx-mAEC Down genes-Tead peaks-Unnamed 1
Species: Homo sapiens
Database: Enrichr library Rummagene signatures
Study: PMC8346236
Set type: gene sets mined from supplementary tables of open-access papers
Resource: https://rummagene.com/

Labelled down (20):
ALDH3B1 ARHGAP8 CCN2 DBN1 DCBLD2 EFEMP1 EPHX1 FGF1 FGF11 FJX1 FUT1 GRAMD2A IL17RE IL34 MB21D2 MPEG1 PAQR7 PRAG1 RHOBTB3 WWC1
